Gene list: Lesch-Nyhan syndrome
Species: Homo sapiens
Database: Enrichr library Jensen DISEASES
Set type: genes associated with a disease
Resource: http://diseases.jensenlab.org/

Genes (12):
- ADA (adenosine deaminase)
- ADORA2A (adenosine A2a receptor)
- ADSL (adenylosuccinate lyase)
- APRT (adenine phosphoribosyltransferase)
- ATIC (5-aminoimidazole-4-carboxamide ribonucleotide formyltransferase/IMP cyclohydrolase)
- EN1 (engrailed homeobox 1)
- GCHFR (GTP cyclohydrolase I feedback regulator)
- PNP (purine nucleoside phosphorylase)
- PPAT (phosphoribosyl pyrophosphate amidotransferase)
- PRPS1 (phosphoribosyl pyrophosphate synthetase 1)
- PRPS2 (phosphoribosyl pyrophosphate synthetase 2)
- PRTFDC1 (phosphoribosyl transferase domain containing 1)
